Organism: Danio rerio
Source: Alliance of Genome Resources disease annotations
Evidence codes: IEA electronic annotation

Associated genes (2):
- ogt.1 (O-linked N-acetylglucosamine (GlcNAc) transferase, tandem duplicate 1): implicated via orthology, IEA based on OGT (Hsa), sxc (Dme)
- ogt.2 (O-linked N-acetylglucosamine (GlcNAc) transferase, tandem duplicate 2): implicated via orthology, IEA based on OGT (Hsa)

Disease: non-syndromic X-linked intellectual disability 106
A non-syndromic X-linked intellectual disability that has material basis in hemizygous mutation in OGT on chromosome Xq13.1.
Identifier: DOID:0080240
Synonyms: INTELLECTUAL DISABILITY, X-LINKED 106; MRX106; XLID106; X-linked intellectual developmental disorder 106; X-linked mental retardation 106
Parent terms: is a non-syndromic X-linked intellectual disability
